# PMC4274971-DataSheet9.XLS-Sheet1-Supplementary Data Sheet 9 Candidate Viral Latent Protein Targets Down-Regulated In EBV PTLD DLBCL

Organism: Homo sapiens
Source: Enrichr library Rummagene signatures
Set type: gene sets mined from supplementary tables of open-access papers
Resource: https://rummagene.com/

Labelled down (60):
AFF2, AFF3, ASB13, BCL11A, BCL6, BCOR, BORCS8-MEF2B, CBX2, CD79B, CXCR5, DEF8, DTX1, ELL3, FADS3, FGD6, FOXO1, FOXP1, GGA2, GNAZ, GNB5, HMCES, HRK, HTR3A, KANK1, KCNK12,
KCNMB3, KIAA0040, MBD4, MEF2B, MFHAS1, MTCL2, NEIL1, NFATC1, NIBAN3, NLK, NUDT10, NUDT11, OSBPL10, PCDH9, PITPNC1, PRDM15, PRKCE, PTPRCAP, PXK, RBM38, RMI2, RNFT2, RTKN2, SERPINA9, SGPP1,
SOX5, SPIB, STIM2, STRBP, SYBU, TBC1D1, TCL1A, TRAF5, ZFAND4, ZNF385B

Study: PMC4274971
